Organism: Mus musculus
Source: miEAA, NPInter mature

microRNAs (12):
mmu-miR-15b-3p, mmu-miR-186-3p, mmu-miR-1969, mmu-miR-2139, mmu-miR-27a-3p, mmu-miR-27b-3p, mmu-miR-300-3p, mmu-miR-322-3p, mmu-miR-509-3p, mmu-miR-665-3p, mmu-miR-673-3p, mmu-miR-875-3p

microRNA set: Zc3h18
